N-acylphosphatidylethanolamine-specific phospholipase D activity
Candida parapsilosis CDC317, Gene Ontology annotations

Catalysis of the reaction: an N-acyl-1,2-diacyl-sn-glycero-3-phosphoethanolamine (NAPE) + H2O = an N-acylethanolamine (NAE) + a 1,2-diacyl-sn-glycero-3-phosphate + H+.

Identifier: GO:0070290
Synonyms: N-acyl-phosphatidylethanolamine-specific phospholipase D activity; NAPE-specific phospholipase D activity
Parent terms: is a D-type glycerophospholipase activity
Aspect: molecular function
Evidence codes: IEA electronic annotation

Genes annotated directly (1):
- CPAR2_105810 (N-acetylphosphatidylethanolamine-hydrolyzing phospholipase D): enables, IEA
